Kinase: CDKL2 (cyclin dependent kinase like 2)
Species: Homo sapiens
Database: KEA3, BioGRID 2021 library
Content: binding partners from BioGRID

Interacting proteins (8):
- HSP90AA1 (heat shock protein 90 alpha family class A member 1)
- CDK14 (cyclin dependent kinase 14)
- HSP90AA4P (heat shock protein 90 alpha family class A member 4, pseudogene)
- CDC37 (cell division cycle 37, HSP90 cochaperone)
- HSP90AA5P (heat shock protein 90 alpha family class A member 5, pseudogene)
- RNF123 (ring finger protein 123)
- FRY (FRY microtubule binding protein)
- APP (amyloid beta precursor protein)
